Organism: Homo sapiens
Source: miEAA, NPInter mature

microRNAs (35):
- hsa-miR-34a-3p
- hsa-miR-2355-5p
- hsa-miR-30c-1-3p
- hsa-miR-142-3p
- hsa-miR-577
- hsa-miR-4465
- hsa-miR-1297
- hsa-miR-26b-3p
- hsa-miR-493-3p
- hsa-miR-103a-2-5p
- hsa-miR-1234-3p
- hsa-miR-515-3p
- hsa-miR-299-3p
- hsa-miR-887-3p
- hsa-miR-30c-2-3p
- hsa-miR-26a-2-3p
- hsa-miR-33b-3p
- hsa-miR-576-3p
- hsa-miR-34c-3p
- hsa-miR-3138
- hsa-miR-24-2-5p
- hsa-miR-150-3p
- hsa-miR-107
- hsa-miR-222-3p
- hsa-miR-941
- hsa-miR-519e-3p
- hsa-miR-548x-3p
- hsa-miR-486-3p
- hsa-miR-221-3p
- hsa-miR-449a
- hsa-miR-873-5p
- hsa-miR-570-3p
- hsa-miR-1909-3p
- hsa-miR-449b-3p
- hsa-miR-512-3p

microRNA set: CDKN1C
